# Mouse 44 Vip

Organism: Mus musculus
Source: Enrichr library Allen Brain Atlas 10x scRNA 2021
Set type: marker genes of a cell type
Resource: https://portal.brain-map.org/

Up-regulated or higher (9):
Csdc2 Pde1c Sorcs2 Vstm2l Gpd1 Adra1b Mir670hg Igsf3 Cenpa

Down-regulated or lower (148):
Pak1, Cnih2, Camk1d, Septin3, Pnma8b, Zfp609, Rpl37a, Dlgap2, Scai, Gas7, Ssbp2, Dmd, Zyg11b, Prkacb, Abr, mt-Nd5, Cap2, Dmtn, Chmp4b, Tub, Pbx1, Sipa1l1, Cdc50a, Tuba4a, Tenm4,
Marchf1, Add1, Cdr1os, Map1a, Nckap1, Tppp, Samd12, Kcnq3, Rab2a, Gda, Cacna1c, Ccdc88a, Cnksr2, Tomm70a, Smim13, Bcl11a, Camk2b, Sybu, Sirpa, B230209E15Rik, Rrn3, Fam135b, Tmeff2, Ncoa7, Uchl1,
Tnr, Dlg4, Faim2, Sh3gl2, Gria3, Nedd4, Sh3bgrl3, Arhgef9, Ctxn1, Pgm2l1, Atp9a, Srcin1, Gramd1b, Ppp2r2c, Dnm1, Unc79, Scn1b, Eef1a2, Ina, Mapre2, Wnk3, St6galnac5, Rasgef1a, Hecw1, Tubb4a,
Ndrg3, Cers6, Myo5a, Mrtfb, Nalcn, Rapgef2, Tmx4, Ppp3cb, Spin1, Stx1b, Syt4, Scn8a, Spag5, Atf7ip, Gpr158, Micu3, Gls, Lrrc7, Fry, Nlk, Ppp1r9a, Syt7, Ahcyl2, Fam81a, Uhmk1,
Fut9, Fam168a, 5730522E02Rik, Kansl1, Mbnl2, Slc8a1, Bmerb1, Add2, Bsn, Plxna2, Hsph1, Kcnq2, Actg1, Zfp365, Scn2b, Tmod2, Trio, Wdr7, Agbl4, Prickle1, Frrs1l, Exoc4, Klhl2, Ntm, Arl8b,
Dynlt2a2, Lpgat1, Rangap1, Zmynd8, Csrnp3, Ralyl, Tsc22d1, Mmp16, Prickle2, Map2k4, Dnm1l, Pde4dip, Ryr2, B4galt6, Trim9, Jakmip1, Map7d2, Mapk8ip3, Dgki, Sult4a1, Mctp1, Ppfia2, Khdrbs3
